GO term: complement component C3a binding
Species: Sus scrofa
Database: Gene Ontology annotations
Description: Binding to a C3a product of the complement cascade.
Identifier: GO:0001850
Parent terms: is a complement binding
Aspect: molecular function
Evidence codes: IEA electronic annotation

Genes annotated directly (1):
- PHB1 (prohibitin 1): enables, IEA
